Organism: Homo sapiens
Source: Probes & Drugs

Targets (4):
- GLRA2 (glycine receptor alpha 2): cellular pActivity 5.42
- GLRA1 (glycine receptor alpha 1): cellular pActivity 5.68
- GUSB (glucuronidase beta): biochemical pActivity 5.18
- PTAFR (platelet activating factor receptor): biochemical pActivity 6.89

Compound: ginkgolide-B
